# Tmod3

Organism: Mus musculus
Source: miEAA, miRTarBase mature

microRNAs (5):
mmu-miR-124-3p, mmu-miR-145a-5p, mmu-miR-3071-5p, mmu-miR-329-3p, mmu-miR-362-3p
